Organism: Candida albicans SC5314
Source: Gene Ontology annotations
Aspect: molecular function
Evidence codes: IEA electronic annotation

Genes annotated directly: enables, IEA (8):
- CAALFM_CR01790CA (MutS family protein)
- CAALFM_CR04120CA (mismatch repair ATPase)
- MLH1 (mismatch repair ATPase)
- MLH3 (mismatch repair protein)
- MSH2 (mismatch repair ATPase)
- MSH3 (mismatch repair protein)
- MSH6 (mismatch repair ATPase)
- PMS1 (ATP-binding mismatch repair protein)

GO term: ATP-dependent DNA damage sensor activity
A molecule that recognises toxic DNA structures, and initiates a signaling response, driven by ATP hydrolysis.
Identifier: GO:0140664
Synonyms: ATP-dependent DNA damage sensing activity
Parent terms: is a ATP-dependent activity, acting on DNA; is a DNA damage sensor activity
